Organism: Aspergillus nidulans FGSC A4
Source: Gene Ontology annotations
Aspect: molecular function
Evidence codes: IBA biological aspect of ancestor; IDA direct assay; IEA electronic annotation; IMP mutant phenotype

Genes annotated directly (2):
- ANIA_00401 (uncharacterized protein): enables, IBA
- maiA: enables, IDA PMID:9417084; IMP PMID:9417084; IBA; IEA

GO term: maleylacetoacetate isomerase activity
Catalysis of the reaction: 4-maleylacetoacetate = 4-fumarylacetoacetate.
Identifier: GO:0016034
Parent terms: is a cis-trans isomerase activity
